Cell type: Fibroblasts, Eye
Species: Homo sapiens
Database: ScType database
Tissue: Eye

Expressed markers (9):
COL1A1, CRHBP, FN1, TGFB1, PDGFRA, ACTA2, ICAM1, PAX6, FBLN1
